# hypogonadotropic hypogonadism 10 with or without anosmia

Organism: Rattus norvegicus
Source: Alliance of Genome Resources disease annotations
Evidence codes: IEA electronic annotation

A hypogonadotropic hypogonadism that has material basis in homozygous mutation in the TAC3 gene on chromosome 12q13.

Associated genes (1):
- Tac3 (tachykinin precursor 3): implicated via orthology, IEA based on TAC3 (Hsa)

Identifier: DOID:0090089
Synonyms: HH10
Parent terms: is a autosomal recessive disease; is a hypogonadotropic hypogonadism; is a Olfaction Disorders
